Nemaline Myopathy, Childhood Onset
Homo sapiens, DisGeNET, curated associations

UMLS: C0546125
Class: Disease or Syndrome

Associated genes (7):
- ACTA1 (actin alpha 1, skeletal muscle): score 0.30; ORPHANET; 0 papers
- NEB (nebulin): score 0.30; ORPHANET; 0 papers
- TPM2 (tropomyosin 2): score 0.30; ORPHANET; 2 papers
- TPM3 (tropomyosin 3): score 0.30; ORPHANET; 1 papers
- KLHL41 (kelch like family member 41): score 0.30; ORPHANET; 1 papers
- MYPN (myopalladin): score 0.30; ORPHANET; 1 papers
- KBTBD13 (kelch repeat and BTB domain containing 13): score 0.30; ORPHANET; 1 papers
